# PMC6106874-13073 2018 Article 576.nxml--SIM SIM2

Organism: Homo sapiens
Source: Enrichr library Rummagene transcription factors
Set type: gene sets mined from supplementary tables of open-access papers
Resource: https://rummagene.com/

Genes (14):
CCL25, CXCL10, CCL3, IL4, CCL3L1, CXCL6, IL7, CXCL5, CCL1, CCL19, CCL18, CCL22, CCL17, CCL3L3

Study: PMC6106874
